Organism: Homo sapiens
Source: miEAA, miRWalk GO mature

microRNAs (15):
hsa-let-7b-5p hsa-miR-1-3p hsa-miR-122-5p hsa-miR-124-3p hsa-miR-155-5p hsa-miR-16-5p hsa-miR-192-5p hsa-miR-193b-3p hsa-miR-21-5p hsa-miR-215-5p hsa-miR-30a-5p hsa-miR-320a-3p hsa-miR-335-5p hsa-miR-34a-5p hsa-miR-375-3p

microRNA set: GO0008253 5 nucleotidase activity
